Organism: Homo sapiens
Source: Enrichr library DisGeNET
Set type: genes associated with a disease
Resource: https://www.disgenet.org

Genes (28):
ATP6V1B2, BRAF, CBL, CHSY1, EBF3, EED, EFTUD2, EXT1, EZH2, FBN1, KIF11, MAP3K7, MED12, MGP, NAA10, NBN, NRAS, NSD1, OFD1, PAM16, PIGT, RPS6KA3, SHOC2, SMOC1, SUZ12,
TALDO1, TFAP2A, TRPS1

Gene set: Deep philtrum
